# TC106

Organism: Homo sapiens
Source: Harmonizome dataset DepMap CRISPR Gene Dependency
Set type: cell line
Association: gene-cell line associations by sensitivity of cell line to gene knockdown
Measurement: relative cell proliferation

Ewing Sarcoma cell line (Cancer Dependency Map)

Genes (367):
POU3F1 KCNV1 ABHD14B MERTK PELI1 RNF19A MSC CD274 SBF1 ABHD16A ETV6 CALCOCO2 CEBPG DIRAS2 PNRC1 SMYD5 NEK2 FOXK2 PIN1 SLC36A1 POU5F1 ZNF652 MOBP KRTAP6-2 TTYH2
TRIM8 SLC12A6 THAP3 IGF2BP1 SYNDIG1 ARPC1A SOX6 KRT80 ZNF688 FREM3 ASPSCR1 CTF1 BCL2 SRXN1 TAC1 RHBDD3 KBTBD2 GALNS PTCRA ZIC1 MVP CARNS1 ALCAM CXXC5 HPSE2
ZNF559 KRT82 BCL2L2 NGFR FBXL12 SERPINA5 XPNPEP3 DCUN1D1 ICAM4 EIF2AK1 SYNE3 DDIT3 EPS8L1 TMEM80 PREX2 NXNL2 CA14 NT5C3A CYP1A1 OR4D2 EMC10 PIAS2 YBX3 MS4A5 PDGFRB
SDC3 RAB40AL SUPT3H GAB1 CPD SMCO4 CNPY2 H1-7 COXFA4L2 DNAJC2 CITED2 SP6 H1-4 FOXD2 MOSMO ITGA10 FAM3A RNF133 LILRB2 SNX11 OTUB1 FMNL3 AKR1C4 DEF8 FEM1B
PTOV1 EGR2 HOXB8 KDM4E NPM3 HBEGF CPAP AGAP2 TRAF4 AGBL4 SSX7 TM4SF1 RER1 PATZ1 STUB1 PKDREJ CHRNA4 TNFRSF18 GNG5 SIL1 TMEM61 PCGF3 ZNF766 DNAJC14 BOD1
SCLY SLC6A6 SECISBP2 POTEH SCARF2 PCDHB7 MOG MGARP CDH5 UBE2J2 TFCP2L1 ABHD6 ZMYM3 IRX4 TMEM81 RIF1 PIAS4 MMAB ARHGAP22 TAOK2 ATOX1 SOS1 GJB6 ABHD8 CLPSL2
CHIC2 ATP13A1 CANT1 HNRNPA3 SRMS DTD2 EGFLAM GOLGA7B EEF1AKMT4 GPR88 STK31 FAM178B PIAS1 GDAP1 UGCG SLC25A51 ANKRD9 LRRC14 OR6C3 GSG1L TREM1 SYCE1 MCOLN3 STRBP SNAI3
GAREM1 SCAF1 L3HYPDH DAP PHETA1 PGRMC2 LAP3 GRINA ARHGEF2 MTNR1B MINDY2 ZNF208 CCDC85A CCNE2 MMP20 TRAPPC6A IKZF5 LAIR1 ATP5MGL USP24 TAPT1 H1-10 REXO2 OR4S2 PAIP2
FAF1 DHRS7 ACE CSN3 SIVA1 APOC1 HOGA1 ENPP3 ASB17 CFAP126 GNAI2 ATP5MC1 MAGEB16 C1orf116 AKNA QRICH1 PABIR1 LACTB RNF5 OR4C11 LIG1 EIF3K PLEKHN1 PALB2 SLC6A7
FURIN FUT3 UBE3D ZFYVE21 CAPZA2 PCDHGA3 PRRX1 OR4A16 MORF4L1 PCDHA4 ANKRD34C CNTN6 ZC3H7A TULP3 SPOCK1 S100A9 CENPP PNPLA3 CCDC8 NLGN1 PTF1A DLGAP4 ANAPC16 BAG4 TYRO3
FAM222B DOK7 GAD1 TAMALIN IGF1R FAM13C AGFG2 UBFD1 GCC2 CARD8 ORMDL2 DAZAP2 ETV5 CEP152 GLI1 RAB43 TSFM COQ6 NCSTN RHOB AQP6 LARGE2 UCN OGFRL1 NIPAL2
HDGFL3 IRS2 TICAM1 GLRX3 SPCS1 GRXCR1 ENC1 HDAC8 NR6A1 SCPEP1 DMTN RFC1 SERGEF BRPF1 PPP3R1 C8orf74 MICALL1 CSDE1 KRT86 EIF4EBP1 OR8B8 ZW10 HNRNPDL STK3 VPS53
HLA-DQB2 STAR STK40 PLIN1 CRYBA1 SPINK14 TMT1A HOMER2 CIMIP4 ITGAM TSC22D1 MOB3A NAA38 ZBTB14 VIPR1 ZC3H10 SYNGR2 REST NFE2L3 CTSD OSER1 ARPC5 ZNF785 CLEC10A LRRC37B
MRPL40 MCRIP1 RILPL2 CNOT2 SRPK2 SERP2 SLC16A1 TMEM216 WDR59 PREX1 SAMD4B GRIN2B HIC2 WNT1 OR4D1 ZNF689 PDE6A GPATCH2 TRMT6 SLC6A11 SYNGR1 ITPRIPL2 PGLS EXOC7 NRP2
AK2 WAC ARF6 HEMK2 FBXL5 MED25 TIPARP FREY1 USP14 DDHD2 VTI1B COX10 NOTUM BCL11B MIMS1 TRMT61A SYNPO2

Link: https://depmap.org/portal/cell_line/ACH-001283
